Gemmula speciosa: curated Gene Ontology annotations
Source: UniProt-GOA
Evidence codes: EXP inferred from experiment

extracellular region (cellular component, GO:0005576)
- P0C844 (Turripeptide gsp9a): located in, EXP PMID:18272193
- P0C849 (Turripeptide gsp9b): located in, EXP PMID:18272193
